hsa-miR-516b-5p
Homo sapiens, DIANA-TarBase v9

Targets supported by HITS-CLIP (1009):
HSPD1, CAPZB, HP1BP3, PDZD4, RPSA, GANAB, WIPF1, CD9, MPRIP, HIF1AN, NAA35, CNOT1, CHMP3, DPYSL3, ANGPT1, IDH2, KCNJ11, PABPC1, TPP2, TYMS, SSR3, WDR47, EIF4EBP2, MAST3, MYT1L,
VPS13D, ZNF609, STX12, DUSP19, PAK3, OGT, FKBP9, CAB39, DHX9, AQP1, SYNE1, DOCK1, LRRC59, CRTAP, UBE2W, DISP2, PTPN11, PCDHGB2, COL4A1, STIM1, FBXL16, LRP2, DOP1A, TSPYL5, CERS6,
POLR3A, CCSER2, RABEP1, CPEB2, DCTN1, EFNB3, PLS3, MARK1, RUFY2, HCCS, SENP2, GAB1, MAP2K1, ARMCX5-GPRASP2, CLSTN2, ZBED11, TAOK3, MAGED1, HSPG2, FN1, BPNT2, GAD1, BHLHE40, DCN, SLC9A6,
STOM, CDHR1, DGKG, PTDSS1, RNF103, ATRNL1, DUSP26, HID1, HCN1, ADPRS, OTUD7B, WASHC5, ATP6V1G2, BAIAP3, FOXN2, SNX13, PFKP, SLC7A5, PSMD6, EPHA7, NHLRC3, ATRX, RYK, SEMA6A, GPRASP2,
AKAP11, SMAP2, MYRIP, LRRC40, YY1, ACVR1C, AOPEP, ARMCX5, TYK2, FRMPD3, PAQR8, SEZ6L, YLPM1, NOAZFP, LBR, PLEKHA5, FNIP1, ACADVL, ISCA1, SRP72, ENSG00000288637, NDRG1, AFF4, TSTD2, UBQLN2,
SPTBN1, ENSG00000266086, LMTK2, NCKAP1, CCDC134, CLMN, TRIM2, GOLPH3, AP1G1, SHKBP1, NLGN2, RB1CC1, CEP350, DPM1, PSAP, SHTN1, UQCR11, NCALD, ITSN1, IDH1, HARS1, TOP2B, SGIP1, NADK2, APLP1,
POLR2B, MGLL, PGAP3, PSMG2, MARCHF9, PAK2, NFAT5, ERLIN1, ENSG00000249319, POLR3K, A2M, TAOK1, WNT5A, DPP10, ATP6V1C1, EZR, CDK14, UGCG, RASGRP1, EOGT, CELSR1, GABRA5, RAB2A, XYLB, SSBP2,
C14orf132, SNX27, SFPQ, ATP6V0C, RBMS1, AUTS2, ACTR2, NPAT, PRMT9, GPT2, TNFRSF12A, PCDHGB4, ENPP2, PHKB, JMY, PFKFB3, FOLR2, MYH10, CD34, BCAP31, CPLX1, CFAP221, RPL23, TP53INP2, RC3H2,
ARHGEF7, DICER1, SIL1, ADCYAP1, SMAD4, STAC2, ZNF638, L1CAM, NPC1, PDCD4, SERINC1, AP2A1, ZNF687, THUMPD2, FAM149B1, SORT1, LARS1, ABCF1, SERPINI1, ZNF292, BPNT1, TOMM20, CCDC88A, TLN2, RAB3GAP2,
INSIG2, ABCG1, SYNPR, UBR2, SLC8A1, UBN2, ABHD16A, CPNE6, ANKIB1, VPS54, PCDHGA8, KCNJ4, RNF122, CFL2, PCNT, SLC4A7, ASXL2, SHOC2, CNTN1, LSM14B, ANOS1, FRS2, PLAG1, PRR11, UBE2H,
UPF2, GSTP1, SMC1A, PIM1, THY1, PCDHGA3, NFIA, NIPSNAP2, FGF1, PHF3, PHYHIP, PCNX1, CDKL2, ATP7A, LEMD3, NLGN3, TTC17, SLAIN1, TACC2, SMCHD1, PRKACB, CCNE1, KSR1, DNAJC6, BIN1,
CLK1, RAB6A, PEX5, UGGT1, ARHGAP26, FUBP1, NEDD4, H2BC12L, CEMIP2, ENSG00000282988, MAP3K2, COMMD10, TUBA1A, ENSG00000285897, ENSG00000283782, SULT4A1, USP9X, MTAP, MYOF, WDR45, HELZ2, ENSG00000285542, MAPK9, NFKB1, SKIL,
ARID1A, PDPR, SLC1A1, PCDHGA12, ALDH5A1, EIF4ENIF1, DDX1, CCPG1, FRY, F8, COBL, CPSF3, SCIN, DDOST, MFHAS1, BRD10, GIGYF2, RANBP2, SNURF, APPL1, SYNCRIP, ENSG00000286231, MAP7, E2F3, PITHD1,
LMBR1L, SEMA4F, HDAC9, SEMA6D, RFX5, SDCCAG8, MYCBP2, EXOC5, PCNP, PRKCB, MAPRE2, GRM3, POLD2, IRF2BP2, CDK13, TBCC, USP2, IKBKG, LMO7, C3, ECPAS, P3H1, ARHGAP31, GPRASP3, ENSG00000280893,
ARHGAP5, GABBR1, PCDHGC4, COX11, SCN2A, PCDH17, CCT2, CLASP2, DPYSL5, PRKCA, DELE1, MAL, LCMT1, CNEP1R1, ADH5, GPC4, AGFG1, FAM219A, ARHGEF12, ESD, ZCCHC12, FBXO33, WSB1, CAMK2A, GOPC,
CTR9, UBE2R2, SLC16A1, CHD3, YES1, SYNM, CCDC92, RABGAP1, ARL8B, GMPS, URB1, ATP6V1F, RASL10B, ARHGEF10L, GPATCH8, BLOC1S6, DERPC, ENSG00000268193, CTNNB1, ENSG00000198211, PHAF1, YTHDF2, PRPF40A, HPS5, SLC29A1,
PCDHGB7, CBX4, DOK5, OTUD7A, LYRM4, RASSF2, SMC2, EIF2S1, SEL1L, SDC4, CHMP2B, DST, PRRT2, GFOD1, VAPA, HSPA4L, TUBGCP3, ATG101, CELF1, ELOF1, VASN, SATB1, ATP2A2, GSDME, ANK3,
SMG9, PSMB5, TAX1BP1, SLC9A9, LRRC8D, CSMD3, RYR2, ARMC1, FRAS1, TUBA1B, ARFGEF3, RYBP, OSBPL6, UBA6, H2BC12, ARK2N, FMNL1, DEK, ZDHHC20, UBE4A, MBTPS1, SNX25, PPP5C, UBA1, GJA5,
MAPK1, BMERB1, CUL4A, BCR, CADPS2, RMND5A, ACACA, CDKN2AIP, EEA1, KCNH7, KCNA4, COPS7B, TMEM131, GEMIN2, HDGFL3, ARPC1A, LARS2, GABRB3, PCDHGC5, SDC3, UBE3A, HSPE1-MOB4, ALDH1L1, CCP110, CTTNBP2NL,
BPTF, KIDINS220, CYFIP1, FZD1, BSN, MRM1, PREX1, EWSR1, AKT1S1, GRSF1, RELCH, HECW1, VSTM2A, ERCC3, NGDN, ANXA6, FRRS1L, TMEM50A, LARP1, TRMT61B, MYH9, CRIM1, CNBP, LASP1, DTNA,
GSN, CNKSR2, POLR3H, HNRNPR, NAF1, UBE2Q2, GRIN2D, TOP1, SOS2, CTNND2, ANAPC4, MATR3, WBP1L, RIMS2, PTK2, NUTF2, NADK, H2AC7, ADAMTS9, MTF2, TMED8, ERAP1, ABLIM1, SLC44A1, EGLN1,
NEO1, VPS13B, EIF6, DLC1, PCDHGA9, MOXD1, NRG3, TBC1D1, ADNP, NBN, SLC17A7, NDUFA1, CDC23, PCDH19, ERC2, FOXC1, FBXO45, FBXO28, PAFAH1B1, SAMTOR, HCK, SLAIN2, HECTD2, ENSG00000259529, DCAF5,
CPS1, CANX, ZNF24, DCAF4, CAMSAP2, ATXN2, TAFA2, PCLO, DIDO1, SLC17A6, DSEL, RAB5B, DDX17, CCDC125, ESRRG, TBCCD1, TRAPPC3, FIBP, ENSG00000281938, OTULINL, ZNFX1, CORO7-PAM16, STAT3, XPOT, PAM,
LRRK2, SLITRK4, DUS4L-BCAP29, YTHDF1, PCDHGC3, VPS8, SMURF2, HERC1, SLITRK2, NARF, HEATR5B, RGS16, MAGI2, MARCHF6, TMEM33, ARPP21, SS18, PCDHGA5, PLEKHA3, PLOD2, KIFAP3, RUFY3, ATPAF1, CHSY3, PCED1A,
SUV39H2, NRBF2, JKAMP, SET, PCBP1, EXOC4, RAB11FIP2, PDE4A, RNF213, DDX5, U2SURP, GRIA3, HYOU1, RLIM, CHD7, PCDHGA10, TCP11L1, ENSG00000291312, SLCO1A2, RAP2B, PCDHGA11, KMT2C, RICTOR, HS6ST3, TRPM7,
CNOT9, VPS13C, DHX29, RAD21, PEX19, ETS2, HIF1A, BRD4, MAP4K3, IMMT, PMPCB, MAPK8IP2, IGF2BP3, KIAA0319L, RAB23, JADE2, DLGAP1, REV1, KIF5C, PRUNE2, TATDN3, WDR36, KLHL11, USP48, TUG1,
GOLGB1, CERK, VPS35, VGF, EIF4A1, RAB6B, GLB1L2, SLC12A2, PCDH7, DLG1, ITPRIP, NOC2L, KTN1, LENG8, ZFHX3, AGO3, SNX4, PCDHGB5, CRIPT, NEIL2, GAS7, ATL2, FNDC3A, SEC16A, BBX,
PCDH9, XPO4, ARNT2, PLEKHA6, SCN3A, HNRNPAB, NECAB1, SESTD1, WDR33, AAK1, CUL3, SERP1, AJAP1, C5orf24, KDM1A, MRPL50, GALNT1, ANXA7, MAP3K7, SLTM, ATP1B3, TBC1D9B, G2E3, NDUFB3, PADI2,
NIPBL, KIF1A, TTC1, EMC10, PCDHGA1, ROCK2, TTLL7, MYO18A, STX1A, ANKRD27, XRCC1, PPP1R12A, CIZ1, PLPBP, ZFYVE16, PIAS1, SNX29, PDZD2, ZBTB4, ELOVL5, SHC1, PCDHGA6, CADPS, OLFM1, ZNF536,
TNKS, ENSG00000288053, APMAP, FXR1, MTARC1, NBAS, ENY2, FOXRED1, PCDHGA2, TMLHE, PCDHGA7, CDYL2, FAM13B, TULP4, CCDC8, STK24, CCDC6, PCDHGB6, RAD50, KIF5A, ZNF75A, RNF169, PTEN, BTD, AGAP2,
INO80, NSD1, SH3PXD2A, BCAP29, ATR, ELAPOR2, PTPRT, YTHDC1, SCPEP1, MPPED1, ANKRD50, TSPAN13, ASL, KCTD2, SPIN1, ANP32E, SORBS1, AP3S1, ALG13, MEGF8, YEATS2, MAN2A2, ZBTB21, KDM7A, GABRA2,
PCDHGB3, WDR5, RASA2, FBXO32, UTRN, RPLP0, KALRN, HMMR, FADS2, ATP6V1G2-DDX39B, PCNX2, MFSD1, FARS2, UBE2E2, ENSG00000285238, PPP2CA, NDUFB5, ATF2, WAPL, KCNQ5, CD164, NDFIP2, SLC9D1, BRINP3, GAB2,
ENSG00000250424, DTL, SUPT4H1, ENSG00000290315, TSR1, OXR1, ATCAY, STXBP6, ZEB2, CALM1, ALDOA, PAM16, PHF6, ROCK1, CNTNAP2, FOXP1, ENG, UBL7, MPP3, TMTC3, SEPTIN3, ABCC9, STIL, AFDN, MEGF9,
PCDHGB1, PDK3, PSMA3, ZNF652, XPO7, ELP2, CHL1, VAPB, COPE, NSL1, UBE2E1, PIP5K1B, PIM3, PTPRN, ENSG00000285708, ZC3H11A, SUCLG1, BTBD7, BCLAF3, PTPRA, CPNE2, FBXO41, TAB2, ARPP19, MOSPD2,
SLC35E1, NHLRC2, CDC42SE2, TMOD1, DPP6, CDK12, IRF9, ZBED4, NUP153, CTDSPL2, ATXN1, ENSG00000288698, ST8SIA3, MYEF2, SURF4, CYRIB, PCDHGA4, CPSF6, MAPK11, MAPK3, AKIRIN2, GUCY1A2, ENSG00000285547, PDCD10, RNF103-CHMP3,
CREBBP, CCDC32, IPO7, PUM1, UQCC1, UBE2Z, ECM1, ANK2, COL5A3, ELOA, DYNC1I2, TNR, TMEM138, SLU7, BZW2, FAM219B, CDC42BPA, ATP1A2, ENSG00000287856, RPF1, USP47, TSHZ1, RASAL2, CDC27, ATM,
TMEM219, TMEM39A, CSRNP3, EPN3, TLR4, GRB2, YWHAQ, ARFGEF2, PI4KA, TRRAP, SHISA4, RFX7, ORC3, DGKB, CACNG2, DNAJA1, ITPRID2, PPP4C, ZC3H15, ENSG00000289720, PLEKHB2, TTBK1, TRIM25, NLGN4Y, ARSD,
AMOTL2, KLHDC2, CSNK1D, NRXN3, GLCCI1, TASOR, ADCY1, CTNNA3, MINK1, ACTR3, BTBD8, KIAA0319, BTRC, EHBP1L1, TOP6BL, PGRMC2, AMD1, HMGCLL1, GATAD2A, GPR12, NT5DC1, MLEC, TMEM178B, IQSEC2, MON2,
HSPA4, UFSP2, ZNF654, TMEM120B, TMEM248, GGT7, MAP1A, RPL37A, PIK3C2B, MAP2, AKT3, DPYSL2, NETO1, COL5A2, SLC9A7, PAPSS1, PPOX, GLUD1, MTHFD2, ENSG00000260272, CAND1, VDAC1, SRR, SIRT1, ACSL6,
TPX2, BOD1L1, DCP2, ECHDC1, PIKFYVE, CXXC1, SNTB2, TRAPPC8, NUDT10, TERF2IP, CACNB2, NUFIP2, RORB, PDE3A, PSEN1, SDCBP, SRPK2, HNRNPUL1, PINK1, GPR158, MOBP, ZBTB37, APAF1, MRPL15, CCDC50,
MEGF11, SLC4A10, DNAAF2, COG3, BAZ2B, SECISBP2L, CPNE8, MAT2A, AMER2

Targets supported by HITS-CLIP, PAR-CLIP (80):
- ACTN4 (actinin alpha 4)
- NGRN (neugrin, neurite outgrowth associated)
- ATP1A1 (ATPase Na+/K+ transporting subunit alpha 1)
- RNF44 (ring finger protein 44)
- CDK6 (cyclin dependent kinase 6)
- MACF1 (microtubule actin crosslinking factor 1)
- INF2 (inverted formin 2)
- CHORDC1 (cysteine and histidine rich domain containing 1)
- KMT2D (lysine methyltransferase 2D)
- SON (SON DNA and RNA binding protein)
- EIF4G1 (eukaryotic translation initiation factor 4 gamma 1)
- DYRK1A (dual specificity tyrosine phosphorylation regulated kinase 1A)
- EP300 (EP300 lysine acetyltransferase)
- MED13 (mediator complex subunit 13)
- YOD1 (YOD1 deubiquitinase)
- FBXW11 (F-box and WD repeat domain containing 11)
- ASCC3 (activating signal cointegrator 1 complex subunit 3)
- CHERP (calcium homeostasis endoplasmic reticulum protein)
- ROBO1 (roundabout guidance receptor 1)
- KMT2A (lysine methyltransferase 2A)
- DHCR24 (24-dehydrocholesterol reductase)
- SAMD4B (sterile alpha motif domain containing 4B)
- SCD (stearoyl-CoA desaturase)
- PSMD2 (proteasome 26S subunit ubiquitin receptor, non-ATPase 2)
- SREBF2 (sterol regulatory element binding transcription factor 2)
- MARF1 (meiosis regulator and mRNA stability factor 1)
- SUCO (SUN domain containing ossification factor)
- ISOC1 (isochorismatase domain containing 1)
- TBC1D14 (TBC1 domain family member 14)
- SRSF9 (serine and arginine rich splicing factor 9)
- LUZP1 (leucine zipper protein 1)
- ITCH (itchy E3 ubiquitin protein ligase)
- SLC38A2 (solute carrier family 38 member 2)
- RELA (RELA proto-oncogene, NF-kB subunit)
- ZFHX4 (zinc finger homeobox 4)
- PRPF8 (pre-mRNA processing factor 8)
- H2BC7 (H2B clustered histone 7)
- MMADHC (metabolism of cobalamin associated D)
- CHTF8 (chromosome transmission fidelity factor 8)
- TRIM44 (TRIM family member 44)
- CBL (Cbl proto-oncogene)
- KPNA6 (karyopherin subunit alpha 6)
- NFIX (nuclear factor I X)
- SRSF1 (serine and arginine rich splicing factor 1)
- ITGA2 (integrin subunit alpha 2)
- LOC112694756 (uncharaterized LOC112694756)
- GYS1 (glycogen synthase 1)
- MED13L (mediator complex subunit 13L)
- ARFGEF1 (ARF guanine nucleotide exchange factor 1)
- KIF13A (kinesin family member 13A)
- TNIP1 (TNFAIP3 interacting protein 1)
- CHD4 (chromodomain helicase DNA binding protein 4)
- HECTD4 (HECT domain E3 ubiquitin protein ligase 4)
- MTOR (mechanistic target of rapamycin kinase)
- COPA (coat protein complex I subunit alpha)
- RACK1 (receptor for activated C kinase 1)
- RRAGA (Ras related GTP binding A)
- GFPT1 (glutamine--fructose-6-phosphate transaminase 1)
- RPN2 (ribophorin II)
- UBR1 (ubiquitin protein ligase E3 component n-recognin 1)
- TSPAN17 (tetraspanin 17)
- PAN3 (poly(A) specific ribonuclease subunit PAN3)
- SRRM2 (serine/arginine repetitive matrix 2)
- EIF4H (eukaryotic translation initiation factor 4H)
- ILF2 (interleukin enhancer binding factor 2)
- SLC20A1 (solute carrier family 20 member 1)
- EIF4B (eukaryotic translation initiation factor 4B)
- CSE1L (chromosome segregation 1 like)
- TLN1 (talin 1)
- DNHD1 (dynein heavy chain domain 1)
- PPP6R1 (protein phosphatase 6 regulatory subunit 1)
- ZBED6 (zinc finger BED-type containing 6)
- TGFBR1 (transforming growth factor beta receptor 1)
- NCOA1 (nuclear receptor coactivator 1)
- KAT6A (lysine acetyltransferase 6A)
- SMG5 (SMG5 nonsense mediated mRNA decay factor)
- SUGP2 (SURP and G-patch domain containing 2)
- HUWE1 (HECT, UBA and WWE domain containing E3 ubiquitin protein ligase 1)
- FKBP8 (FKBP prolyl isomerase 8)
- RPS6KA3 (ribosomal protein S6 kinase A3)

Targets supported by PAR-CLIP (414):
HIPK2, EXT1, WNK1, AHNAK, PLK2, ZYX, USP3, THBS1, ELK4, SIRT2, KARS1, CRAMP1, GPATCH2L, IL1A, CEP104, LAMA3, UCK2, DBN1, ADCY3, CLDN4, TMEM63B, TGFB2, APBB2, NRAS, CPNE3,
RPL22L1, TUFM, MOGS, CCT4, RAB34, MTCL2, ZNF106, UBE2E3, TTYH3, RNF139, PSME4, SLIT1, LAD1, PLAU, PRKD2, MAPK1IP1L, TNPO1, ZNF800, FLNB, ESYT2, ZNF496, POGZ, KRT86, PLD3, JARID2,
DYM, HIPK1, PIGM, SRSF2, VSIG10, DHCR7, SGPL1, IST1, CYB5B, FASN, SEC23A, PRRC2A, SAC3D1, NUCKS1, RNF128, DHX15, LRRC61, H1-3, C9orf85, GATA3, SCP2, HMGA1, FLNA, STARD13, PDCD11,
FSTL1, DYNC1H1, TARS1, NPTN, UNG, CIC, STRN4, KDM6B, RAB11FIP1, REV3L, ADAR, H2AC6, PPP1R1B, CLSTN1, UBC, IPO9, CYB5R3, PHC2, CISD1, PATL1, CRK, SIK2, H3C10, CENPB, USF2,
RINT1, DDX39B, PEX26, RALY, F2RL1, RPL4, PTPRM, THOC2, LRRC8A, ASNS, EIF3L, CARMIL1, STC2, ABCC5, PROCR, CST3, CDC25B, MAPKAPK3, G6PD, BLTP1, NUMB, KLF5, VARS1, GIGYF1, RRBP1,
DDAH1, TRIR, NDUFAB1, PDIA4, KLHL5, TXLNG, DPH1, PPARG, SEPTIN2, PANK1, CDK1, ZNF532, CLK3, USP34, GCN1, OAS3, ACO1, RND3, PRKDC, ZNF148, RETREG3, PHF13, PRPF6, APOBEC3G, NGEF,
H1-4, PRKACA, RAB35, PSMC4, TSKU, STMP1, SPATA2, HIP1R, ITGB4, CDC42BPB, PLXNA1, ASAP1, CNOT3, PTBP1, ENAH, BCL9, RALGAPB, RCOR1, POLQ, NUAK1, SEC61A1, INPPL1, KRT80, ASAH2B, MYO10,
TET3, MRPL37, WIZ, MEN1, ADAM19, CCN1, KRT8, MCAM, ANPEP, MET, PLD6, NUP188, BAZ2A, KRT85, PPP1R8, DPF2, LIG3, C5orf46, PABPN1, USP46, HNRNPU, TRIM28, HCFC1, ITSN2, SLC25A5,
ZNF644, FCGRT, SLC25A39, TPT1, PPIB, MTPN, TIGAR, PEX16, COXFA4, ZCCHC2, ZNF706, GPI, HERPUD1, CDCP1, ADAM15, GRAMD1A, WWP1, NFKBIA, NUP98, AKAP1, PRPF38A, ADIPOR2, RARA, ABHD2, KPNA1,
H2AC17, SIPA1L1, NCOR2, SAMD9, THRA, CKAP5, IGFBP6, APP, ALDH1A3, LTBR, SEC61A2, MARK2, BCL9L, STARD7, LTA4H, NUP155, SLBP, ATP5F1B, ARF1, ADORA2B, EIF1AX, UBE2C, ARHGDIA, UPF1, ODC1,
ZCRB1, SSR2, TOX3, TAPBP, DCAF7, EIF2S2, FAM168A, SIRPA, DIAPH1, TKT, S100A6, RNPEPL1, SUPT20H, NCOR1, NR2C2, GSTK1, MGAT4B, EPHA2, S100A10, CDYL, USP31, RER1, DSP, SYT7, HDAC4,
ZC3H12C, FMR1, MIEF1, NUS1, BEX4, PEDS1, PROSER1, PCDHB2, ANXA11, PNPLA6, TMEM201, FNBP4, SMARCC2, MLLT1, KRT7, CASZ1, BACE2, PSMC5, EEIG1, H4C3, PRCP, CNOT12, POLR1A, UBB, MRPL3,
SETD5, RPA1, UBA2, FSAF1, MSL2, YWHAB, MAL2, NOTCH2, TIMP2, GNAS, ABTB1, KRT10, HDLBP, LRATD2, TWNK, RPS6KA4, RAB15, RHOA, DNMT3B, SRP68, NDUFS5, NCOA4, TMEM214, KCTD10, STYXL1,
AGTRAP, EZH1, APLP2, IGF2R, HDGF, LRP12, CLASP1, BACH1, IMPDH2, C6orf62, CCT3, GOLGA3, NHSL3, PNN, POLR3E, GTF3C5, RBM25, TARS2, POMGNT1, AKT1, FAM168B, PRRC2C, TUBGCP2, P4HB, WIPI2,
EMC1, CPSF7, TNRC6B, ARL2, FAT1, PIGT, IFI44L, NUDT4, LBHD1, WDR20, XRCC5, DPAGT1, INO80D, MTRNR2L3, EIF2D, PSMD12, CLNS1A, MICB, TBC1D23, ARHGAP35, RNF10, SPG11, ADGRL1, ANKRD11, HES1,
RUNX2, KIF23, BAHCC1, NUP210, MTHFD1, SCAF1, CACTIN, TMEM184B, PTDSS2, SLC12A7, SQSTM1, PARP1, FRMD6, CAD, GPRC5A, RALGAPA1, RAB11FIP5, CREB1, CEBPB, QRICH1, MCM5, SLC27A4, SCARF1, SLC25A24, PUM2,
PSD4, CNKSR3, S100A16, PTPRZ1, MTG1, ITGB2, DOCK7, SPTLC2, NLK, MDC1, RTL8A, SLC43A3, QTRT2, CLDN12
